17339423-Table1
Homo sapiens, Harmonizome dataset GeneSigDB Published Gene Signatures

Study: PMID:17339423
Link: http://genesigdb.org/genesigdb/signaturedetail.jsp?signatureId=17339423-Table1
Set type: PubMedID
Association: gene-PubMedID associations by PubMedID of publication reporting gene signature
Measurement: association by data aggregation

Genes (34):
- ATP2A3 (ATPase sarcoplasmic/endoplasmic reticulum Ca2+ transporting 3)
- BCL3 (BCL3 transcription coactivator)
- CCDC50 (coiled-coil domain containing 50)
- DCTN1 (dynactin subunit 1)
- EHD3 (EH domain containing 3)
- GLRX (glutaredoxin)
- HIPK2 (homeodomain interacting protein kinase 2)
- HPSE (heparanase)
- ILRUN (inflammation and lipid regulator with UBA-like and NBR1-like domains)
- KATNAL1 (katanin catalytic subunit A1 like 1)
- MCM3AP (minichromosome maintenance complex component 3 associated protein)
- MX1 (MX dynamin like GTPase 1)
- NIPA1 (NIPA magnesium transporter 1)
- NLRP1 (NLR family pyrin domain containing 1)
- PLXNC1 (plexin C1)
- PNN (pinin, desmosome associated protein)
- POU2F2 (POU class 2 homeobox 2)
- PSMA2 (proteasome 20S subunit alpha 2)
- R3HDM4 (R3H domain containing 4)
- RN7SK (RNA component of 7SK nuclear ribonucleoprotein)
- RNU7-45P (RNA, U7 small nuclear 45 pseudogene)
- SDC1 (syndecan 1)
- SETX (senataxin)
- SLC25A30 (solute carrier family 25 member 30)
- SLC35B4 (solute carrier family 35 member B4)
- SLC35E1 (solute carrier family 35 member E1)
- SMC5 (structural maintenance of chromosomes 5)
- SNRK (SNF related kinase)
- SOCS3 (suppressor of cytokine signaling 3)
- STAT1 (signal transducer and activator of transcription 1)
- SYT11 (synaptotagmin 11)
- TMEM185B (transmembrane protein 185B)
- TOR1AIP2 (torsin 1A interacting protein 2)
- ZNF783 (zinc finger protein 783)
